Organism: Mus musculus
Source: miEAA, miRTarBase mature

microRNAs (1):
- mmu-miR-34c-5p

microRNA set: LGR4
